Organism: Xenopus tropicalis
Source: Gene Ontology annotations
Aspect: biological process
Evidence codes: IEA electronic annotation

Genes annotated directly (1):
- atp13a2 (ATPase cation transporting 13A2): acts upstream of or within, IEA

GO term: positive regulation of exosomal secretion
Any process that activates or increases the frequency, rate or extent of exosomal secretion.
Identifier: GO:1903543
Synonyms: positive regulation of exosomal secretory pathway; positive regulation of extracellular vesicular exosome secretion; positive regulation of secretion of exosome; up regulation of exosomal secretion; up regulation of exosomal secretory pathway; up regulation of extracellular vesicular exosome secretion
Parent terms: is a positive regulation of cellular component biogenesis; is a positive regulation of exocytosis; is a regulation of exosomal secretion
Regulates: positively regulates exosomal secretion
